Regulon: bHLH18 binding targets
Species: Arabidopsis thaliana
Database: Plant Cistrome DAP-seq (O'Malley et al. 2016)
Family: bHLH
GEO sample: GSM1925759
Assay: DAP-seq on native, methylated leaf genomic DNA
Peaks: 265
Target rule: peak summit from 1,000 bp upstream to 200 bp downstream of the gene start

Genes with a peak near their start (98):
A/N-InvD, AGD9, APE1, ARI11, AT1G04140, AT1G05575, AT1G06590, AT1G06610, AT1G06620, AT1G14120, AT1G15590, AT1G19110, AT1G22660, AT1G23070, AT1G26218, AT1G48430, AT1G48440, AT1G57610, AT1G57613, AT1G62780, AT1G74929, AT2G01023, AT2G01790, AT2G08986, AT2G37585,
AT2G39851, AT2G41312, AT2G41400, AT2G46535, AT2G47610, AT3G03150, AT3G03160, AT3G05440, AT3G07250, AT3G17250, AT3G19540, AT3G21805, AT3G24830, AT3G45840, AT3G52220, AT3G52230, AT3G55566, AT3G63050, AT4G11950, AT4G19010, AT4G21570, AT4G28940, AT4G38940, AT5G05250, AT5G06865,
AT5G10290, AT5G13900, AT5G20670, AT5G28620, AT5G46170, AT5G48775, AT5G51340, AT5G53050, AT5G57760, AT5G59860, AT5G67020, BAP1, BIM2, CEP3, CMT2, CXIP4, CYP96A2, DFR, FLS2, GATL3, GSTL3, HHP3, IAA5, IAR3, IMK2,
IPK1, JAZ7, LOG6, MES5, MGP3, MKK9, MPPalpha, MYC2, NAC2, NDB2, ORA47, P58IPK, PGIP2, PP2-A13, ROH1, SIAR1, SR34, SVR7, SWI1, TIL, TPS02, UGT71B8, ZFP2
